GFI1 (growth factor independent 1 transcriptional repressor) (part 2 of 5)
Homo sapiens, GTRD 20.06

Method: at least one ChIP-seq meta-cluster of the factor in the promoter, -1000 to +100 bp from the transcription start site

Bound genes, continued:
CSGALNACT1, UMAD1, ENSG00000271250, GATA6, CFAP57, BRINP3, DELE1, ZNF518A, ENSG00000213735, ENSG00000234678, AC009988.1, UBE2C, ENSG00000230833, TLCD4, RNF216P1, AC110058.1, DDX5, MAT1A, DALRD3, PTPRF, AL353801.3, IFT43, CAPN1, TTC12, LINC00620,
SSR3, PYCR3, ENSG00000277830, CCAR2, THSD7B, SORL1, ENSG00000264138, ETS2, RAF1, GUCY1A2, LIPT1, FRG1CP, ENSG00000234336, NBDY, USP43, UFD1, OAZ3, LYG2, COL6A4P1, C20orf96, CCT8, FOXN3-AS1, LHX6, LAMTOR3, SOX12,
PDGFA, SKOR1-AS1, ZNF576, CFAP69, LGALS8-AS1, IREB2, SULT1B1, RN7SL444P, TIMM23, CCRL2, ROR1, ZNF18, MGAT1, CTNND2, PROP1, NUP43, UXT, AL445685.1, ENSG00000234233, THSD1, ENSG00000260093, ENSG00000249881, HLA-F, USP45, RIPOR3-AS1,
CMTM1, EEFSEC, ENSG00000137843, LANCL2, TRMT13, LOC100131553, CDK16, ENSG00000231441, TUBB2A, PSMD3, EBAG9, SKI, ZBTB5, LOC124904642, LMNB2, POLR2J2, SLC35G1, DROSHA, ENSG00000273341, HELB, MTIF3, TBXAS1, TRABD, ENSG00000260101, TMC4,
MAP1LC3B2, ZNF708, PTGDR, ZNF774, TRIP6, MOXD1, ENSG00000253945, SETD6, AL121917.2, ALKBH7, ATP6V1G1P4, AC091167.5, EN2-DT, STIL, ANG, TENT5A, SNX30, ADNP-AS1, MAP3K7, TRBV9, ENSG00000266537, TRIM45, ENSG00000197943, LOC105370532, RNASEH2B,
EIF2AK1, IL3RA, ENSG00000250966, FAM3D-AS1, ENSG00000279255, MIS12, RDX, AC019254.2, MARCHF2, TMEM215, AC117394.2, DENND2A, MRPL42, NR3C1P1, ADGRF3, DNAJC1, ELP3, CCN5, LINC02210-CRHR1, DERA, SLC35F1, CD8A, CRLS1, TTC9-DT, ENSG00000240875,
ATXN7L1, GTF2H4, RFX8, HPS5, ENSG00000258325, FBXO8, TPRG1L, ZNF717, S100A13, ENSG00000235790, AC007688.3, NEUROG2-AS1, NDUFA3, LENG1, ANKRD27, KANTR, CRY2, AIDA, LOC124900293, NUDCD2, IRX3, AGPAT3, RAD52, AVEN, NR1D2,
TMOD1, ENSG00000216378, RBFADN, GSTM3P1, SLC37A4, EGLN3, ENSG00000253666, ENSG00000274086, TMEM63A, RPLP0P2, ENSG00000064489, PSMD14, HNRNPH3, COPS7B, SLC16A12, SHISA5, RNMT, VSIG10, HTR5A, LARGE2, EPHB6, FYRD1, AL096701.3, SLC25A16, RPL17P18,
IGF1R, SENP8, ENSG00000282975, RBM33, LIG4, ST3GAL4, SCAND3, RPRM, PDAP1, ENSG00000264538, NCKAP1L, LGALS1, GNE, DHX30, TMT1B, ENSG00000260123, SNIP1, HSF1, RNF20, EYA4, YWHAZ, ENSG00000283155, LINC02014, FLNB, NPR1,
HDHD5-AS1, AC068580.1, ZC3H13, RPL21P99, C21orf91, SCAMP3, DPH6, NOSTRIN, WAPL, TMPO, SNX25, VPS28, ENSG00000238166, CMTR2, E2F8, GALNT10, GAS1RR, AC098484.2, PUS10, SDF2L1, SLC26A2, OSBPL9P1, SNORA17B, NECTIN1-AS1, KANSL2,
ZNF772, ENSG00000236834, KCTD7, TRIM5, DPY19L2P2, SNHG11, ZDHHC4, WARS2-AS1, RCOR1, PCBD1, ZBTB20-AS5, AC078909.1, SMUG1, SLC17A9, FAM227B, HELT, VIM-AS1, AC010680.3, ISCA2, ENSG00000234521, LINC01635, LOC124904917, AK9, CHPF2, TOR1A,
MATN2, LZTS2, DPYD, ZC3H4, IKZF1, ZNF417, SYT4, LOC124902727, TSPAN4, IWS1, SVOP, AC008115.3, ENSG00000267185, MTARC1, HARBI1, SCYL2, STKLD1, NR2F2-AS1, ZNHIT6, PTTG1, TEX46, MIR3116-1, ENSG00000255236, URI1, KCTD21,
ENSG00000250299, ANP32A, ENSG00000255517, PPRC1, SNORA17A, S100P, C1QL3, SP7, LOC124900316, AP2S1, AC011840.3, KYAT1, ENSG00000228957, ZSCAN26, NIFKP5, RGS4, SEPHS1, DIP2C, ENSG00000178734, IRAG1-AS1, CCL15, SCGB1D5P, DENND4C, GRK1, AC098614.1,
SNHG7, KIAA1586, RAB37, LINC00863, ACP3, VAV3, AC008761.2, C19orf12, KCNK9, LOC102724087, ALS2CL, ENSG00000250644, QRFP, ADARB2-AS1, COQ9, AC004522.3, CDCA2, ARHGEF7, TIRAP, COP1, RPS4XP16, ISG20L2, RPL35AP29, SCN4B, HAUS6,
PALB2, UBE4B, HNRNPM, ENSG00000216966, MED15, STXBP5L, PAX8, APOBEC2, SAMD8, AL139237.1, AC243829.1, AMN, CGGBP1, LINC01305, PPP1R26-AS1, LAMTOR5-AS1, ENSG00000256211, TRIP10, PTH1R, MIR5708, ENSG00000281311, COA5, SKA2, C1orf21-DT, MRPS28,
ENSG00000259053, RGS5, ACHE, CES5A, AARS1, LOC100533708, LOC101928107, SNRPF, KCTD5, PTPDC1, ALKBH1, CAPN10, CD55, GSEC, MYL6, ELN, LINC02518, DUSP19, STRN3, INTS6, ENSG00000230138, ENSG00000259702, CORO1C, ENSG00000236200, NXPE3,
ENSG00000229647, MIR6715B, ENSG00000231702, RNU6-312P, CSNK1E, AC016751.2, STEAP1, ENTPD2, TM9SF1, RNU2-2, RAB4B, MIR602, ZKSCAN3, AC136475.7, ENSG00000235501, WDR35-DT, PIP5K1A, THADA, ENSG00000273345, SNRPD3, XPNPEP3, DHRS4, LRRC8C-DT, ENSG00000258633, IGHD6-13,
CCDC77, GALC, SPATA17, NTNG1, NUP214, CCNC, AC067817.1, F8, ARPC4, SNORD105, ENSG00000259522, MAGOH, CIB1, DPYSL2, MIR4733, UBR5, CTBP1-DT, ENSG00000224097, RN7SL471P, CAT, KDM5A, ENSG00000264630, SLC27A2, MRPS31, MIR6790,
LINC03002, ZNF736, ENSG00000229388, ENSG00000228288, NABP1, CCL4, KLHL17, IRAK1, AC145423.2, AL391834.2, ENSG00000253917, GUSBP1, ITIH4, ROBO3, MTOR, ATXN10, MFAP2, AC093503.2, CELSR2, LOC100129844, ACP6, EGFR, SMG5, ZNF749, PTDSS1,
TSLIG3C, GNB5, NDUFB2-AS1, ENSG00000274173, MCM4, ENSG00000270889, SUMF2, ADGRA3P1, LOC124906712, ADGRE1, RCCD1, CHRNA6, KEAP1, MAN2C1, BLOC1S1, PRR3, LINC02615, GPRASP1, SLC17A3, ACIN1, SETMAR, GPR85, PGPEP1, NKTR, EPB41L5,
NDUFAF1, POLH, RAB23, SUPT5H, STAG3L4, MKX, SLC41A3, ZSWIM5, RPS27, TMEM267, TESMIN, NBEAL1, AC254629.1, ENSG00000282827, ENSG00000259316, TRAFD1, ENSG00000173366, PSMG2, CAPZB, NIM1K, AC022113.1, ENSG00000230515, MIR6070, NIPAL1, MRPS31P5,
TMEM59, SLC9A7, AC024619.1, FSTL5, KCNN3, LOC124904890, MYO1G, ABHD10, AP002439.1, TTC41P, RNU6-629P, PITX3, CXCL10, MRPL57, LRP11-AS1, PIGN, SAMSN1, ZC2HC1A, ZPBP2, NOX4, NGLY1, STRIP1, AIMP1, TNIP2, CYP17A1,
AC069307.1, ENSG00000234773, DOCK5, UBE2Q1, MGAT4D, CD4, TSPAN15, GRIP1, BRD9, MBOAT2, EPS8L3, RSPO2, KLHL22, CES1, LINC02037, HSPG2, ENSG00000228015, SMIM29, SMAD5, PHF10, LDHA, LRRC17, TRAF6, THEM6, RPL4P2,
ENSG00000258887, TRIM38, ENSG00000250159, KIFC1, OLFM3, GPR141, TPI1P2, THRSP, CCDC88A, SMIM47, CTSZ, EIF5A, VAC14, MIR4735, GPRC5C, SOCS7, EXOSC9, NT5C, ETFA, TAF13, RNA5SP115, RNA5SP319, CCDC28A, NADK2, ITGB3BP,
ASPHD2, LINC02631, PDCD10, IKZF4, ZNF283, CPED1, KDM1A, LHX9, ZNF488, VPS13D, TSTD2, ENSG00000205622, AC100835.1, DDHD1, RGS7, LINC01694, PFKFB3, LGR5, MIR6737, TMEM79, ENSG00000238045, ENSG00000249679, SNORD14B, PHGDH, ABCA2,
ACOT9, TPGS2, LY96, AC068831.6, DDIT4, OLA1, DNAAF10, GPLD1, MAP3K6, SMARCC2, ENSG00000133961, LINC00993, MIR124-1HG, LOC101929130, RPL22, AC015712.1, HEATR3, ENSG00000213730, AD000671.3, MSANTD1, ENSG00000119812, LOC105370024, ZCCHC14, CPNE6, ZBTB3,
GTF3C3, ENSG00000270804, DEMA1, ENSG00000186047, MAPRE2, SSRP1, ERO1A, EIF4A2, CARS1, MLC1, ENSG00000223812, NAT10, ENSG00000265451, MRPL1, YTHDC2, MAN2A2, GCSH, PALMD, GRASLND, MIR6735, LOC105370047, RPL21P76, ALS2, FRMD6, RER1,
MECP2, CCDC171, PCNT, ENSG00000251549, ENSG00000256035, ENSG00000231991, CLK2, GSDMC, ANXA11, AC107241.1, ENSG00000268784, EN2, RPS10P4, CXCL14, AP001178.1, TMCO1, METTL14, H2BC18, MYL12A, SLC25A39, AC131235.3, RHOJ, LINC01775, ZNF865, SIGIRR,
TNKS2-DT, DPYSL4, GIRGL, TULP2, MISFA, STRN, MYO7A, VPS4B, RNA5SP364, HDLBP, CFAP221, ENSG00000214347, ANKMY2, TIA1, BLNK, CGN, FAM87B, USO1, GPX2, WNT8A, TTC23, MRPS14, IL17D, MIR6715A, AC012254.3,
RN7SL535P, KRIT1, EWSR1, EEF1E1, AXDND1, GNAL, ANKRD46, LINC01600, EGR1, CTXN2, SCAF8, LIMA1, ZMYND10, PIGBOS1, PPM1N, ENSG00000257808, TLE2, RPL21P25, GORAB-AS1, SNORA14B, ENSG00000265293, ENSG00000236333, ZNF560, MED20, AC009961.1,
PYCARD, EPHA5, C7orf57, JADE2, DUS1L, OR2V1, TRA2B, GGNBP2, LOC124903590, AC079336.1, RAB33B-AS1, ADGRA3, DGAT2, VCP, C12orf56, MIR5698, ENSG00000224321, ENSG00000229462, AEN, ZFP57, CCDC87, DHX37, EIF4E3, LOC127814295, MORF4L1,
PNMA2, MSANTD3, ENSG00000270591, AC079305.1, GABBR1, LOC107984948, ENSG00000277572, MYO3B-AS1, EIF4EBP2, OR14A16, HIVEP3, SENCR, LAMP1, CFAP77, TP53BP1, UGDH, ENSG00000227799, ADCY6, RFXANK, BDNF-AS, MIR6857, CDC73, VCL, AC019254.1, MYL11,
FAM162B, RUNX3, ZBED6, PAIP2, LDB2, ENSG00000224946, AC025766.1, ZNF470, PDZD2, LARS1, ENSG00000240103, ENSG00000244245, LINC01929, ENSG00000230882, LOC124902453, NFKB1, SNORA74C-2, TIPIN, SERPINB4, NR3C1, ENSG00000213205, RNU6-1310P, FUT8, CTBP1, EIF4G3,
ENSG00000275948, RUNDC3A, PPP4R2, C8orf33, PSMD11, TAF1B, CASP8, PARD6B, ZIM2-AS1, ZNF212, SOCS6, EIF3F, ZNF575, MACO1, AC090220.1, LOC101927690, AC034102.3, RTF2, TFAM, MAGI3, USP30, ERLN, ENSG00000260576, ENSG00000253047, AC092171.4,
WNT4, ENSG00000252839, ENSG00000226819, ACTG1P25, BEGAIN, ENSG00000230612, AC006960.3, OR2W5P, TBL1X, TEAD3, LOC101927141, SPSB3, LOC105369147, ENSG00000279886, ENSG00000250600, TWF1, SPMIP1, ENSG00000233255, ZNF271P, RAB31, NET1, ENSG00000255169, ENSG00000237980, LOC107985380, SACK1F,
AC245052.1, KIF2A, FOXF1, CAMTA2, TMTC3, AL138995.1, RPL32, PSMC1P9, ZNF484, CFAP45, SNUPN, PACSIN2, RNU6-1115P, ENSG00000259953, CREB1, RN7SKP110, CISD2, CCDC88C, TMEM170B, EHBP1L1, EIF3EP1, TTC34, GRSF1, TENT5B, MED7,
ETV1, ZFYVE19, JAK3, UBB, TOMM7, UGT3A1, AL162726.1, PCYOX1L, SELENOH, INSL6, AL162595.2, AC008914.1, UBXN8, RNU6-362P, FRA10AC1, MAK16, ARL2, MAP7D3, ANGPTL4, ENSG00000197099, INTS2, MAN2B1, CLMP, ENSG00000203761, FOXP2,
IGFBP6, LMLN, NR4A1, RNU6-528P, ENSG00000261575, GPSM2, PRKAR1A, OR5J2, AURKC, THBS4, KLC4, RBMS3-AS3, PRRC2B, WDFY4, ENSG00000206828, RAB19, LILRB2, POLR2K, MIR6832, CCDC148-AS1, LOC780529, CACNB4, ZDHHC17, FLVCR2, AC001226.1,
SNAI3-AS1, GSKIP, AC008264.2, OSGEPL1-AS1, DNAJC25, TFR2, BCL9L, ACTN1, ENSG00000279799, AIM2, SGMS1, BEND6, DHX38, RN7SL160P, LINC01990, NOL3, MBNL1, SF3A1, AHNAK2, ENSG00000259564, CNIH3-AS2, C2orf69, AC005540.1, RSRC2, COQ3,
ENSG00000270876, ENSG00000226149, SIRPG, PRKG2, POU2F3, CDH17, HSD17B7, LINC02860, AC010335.1, SNORC, MYO18B, APMAP, MT-TY, SLC50A1, ENSG00000245112, ENSG00000245694, ENSG00000206144, AMOTL2, ENSG00000279154, MR1, ENSG00000272721, RPL7AP60, MUC12, KBTBD8, GEMIN2,
PYGL, NUP42, AC118658.1, RN7SKP175, PELP1, RN7SL820P, ENSG00000267022, RNU6-315P, STAM, ENSG00000276919, PARD6G-AS1, ALDH3A2, CCDC138, AC008940.1, AL355075.3, GPT2, MIR4999, RARS1, ZNF440, COQ10A, BSG, SH3GL1, MAOB, KCNIP2, ZNF8-DT,
PPIG, ABCG1, RMI1, DUSP12, AC020765.2, ADAMTS1, AHI1, LOC124900441, ENSG00000233514, LOC105371773, WSB2, FOXP1, ENSG00000261067, MTSS1, ICA1L, ENSG00000234636, GAB3, STRAP, SRA1, RPS17, ENSG00000231909, ENSG00000281348, LOC100130121, TUBA1C, COX11,
ZNF787, P2RY1, PRR29, CSNK1G1, ENSG00000275834, C1orf167, FLT3LG, LOC124900339, MOB1B, RNF212, PDSS2, AL136301.1, TSLIG2, INSL5, TIMM17A, ERICH6-AS1, PPP2R5D, RSL24D1, IGLV6-57, GNA14, AC027237.4, TPST2, DHRS7, MSRA, WDR90,
ENSG00000253603, SNORA50C, ELAC1, NF2, FAIM2, TMEM218, DYSF, ENSG00000267140, SMCR8, ENSG00000215179, CHD9, STXBP5-AS1, SNORD45A, PGM5, AC013731.1, ENSG00000269961, MRPL39, AL031733.2, AP003392.4, ENSG00000271128, RN7SKP160, ZBTB38, CICP12, AC104123.1, ENSG00000256206,
GARRE1, AC073575.2, FAM133B, SMURF1, KLHL4, FGF5, MORC1-AS1, SLC25A36, ATP5F1C, SCRIB, CLEC10A, ENSG00000241547, SNRPD1, LOC122526780, MIR9-1HG, COMMD10, IMMT, TYMSP2, AC027271.1, MADCAM1, ENSG00000259863, CLN5, DTWD2, DAZAP2, PWP1,
ENSG00000215353, CCDC22, RAI1, HMCN1, GLDN, COL14A1, AL606491.1, RPL6, PCDH9, ENSG00000253383, GRK4, DIMT1, LOC124900306, LMBR1, APEX1, HGSNAT, CEP126, ENSG00000237612, SLC44A3-AS1, IFRD1, LINC00869, SLC35D4, SLMAP, MSN, KDSR,
RND3, SLC26A9, ATOSB, POLR2F, ENSG00000258224, SLC29A2, PIP5KL1, ENSG00000236053, GARIN2, ENSG00000105793, GNAS, PACS2, IPO9, H2AZ1, PDPK1, ENSG00000214330, ENSG00000261439, PLAAT3, SGK3, AL596188.1, MAP2K6, NFXL1, MACROD2, DPP9, SULT1C2,
AC114956.1, HELQ, GSE1, FARP1-AS1, DUSP10, BRAF, DNAI1, C1orf54, VWA1, ENSG00000272438, PLXNC1, BEND3, AL590714.1, AL020997.2, ZRANB3, MAG, MAPKAPK5-AS1, ENSG00000254454, DHX9, YKT6, DVL2, TSG101, SIAH3, ENSG00000254635, MORF4L2,
IL1RN, LOC105375750, KRT18P12, ARHGAP11A, ENSG00000236677, TM7SF3, SLC6A8, ENSG00000253477, TRAV18, CROCCP3, AKAP7, LRRC37A3, COL27A1, LRRC51, CIMAP3, TSSK3, CEP152, AGRN, FABP5P5, TP73, PTGES3, BDNF, H4C16, GABBR2, LCE1B,
TIMM50, TEC, NTRK3, PAICS, SCUBE2, TRPC2, MIS18BP1, ACTR2, OBSCN-AS1, MYO15B, AC008667.3, BTNL8, AC091946.1, PPARA, TTC7A, ILDR2, H2AC12, DMRTA2, SLC37A2, ENSG00000275674, ENSG00000226473, ENSG00000228065, ZW10, REEP1, ENSG00000256825,
ENSG00000279450, DDX39B, PIAS4, AC112721.2, SFR1, FBL, RANBP9, KRT7, TNPO3P1, SLC2A11, RABGEF1P1, CAP1P2, PDK3, SLC39A8, LOC124903413, SRRT, AC006483.2, TMEM45A, NPIPB2, TXNDC11, ID3, RBM18, HOXB7, ENSG00000197536, AC104695.3,
BLCAP, LMNA, TRPS1, ENSG00000237352, LINC03021, LDLRAD2, NPDC1, AKT1, ENSG00000233626, PATL1, HOXA11-AS, BRMS1, PTPN12, SLC6A12-AS1, ATP8A2, CCDC15, GPR27, AC132807.1, ALG8, BTG2-DT, ENSG00000248471, HGFAC, CYP2F1, KIAA0319, MMP28,
KIF20A, PSTPIP2, BX323046.1, C8orf82, AL158211.3, PPP6R1, PDLIM5, ENSG00000283138, PHF1, DCAF13, ATP8A1, TGOLN2, CLIP2, ZNF580, SERPINB7, FBXO33, RAB28, ZNRF1, RXFP3, ATG101, ENSG00000258493, ENSG00000279833, DCAF17, MTRR, PAXIP1-DT,
AC114956.3, ENSG00000236327, KLF16, ZDHHC20, ANXA3, ENSG00000279876, ATP23, RETREG2, AC005261.2, BATF, SRCIN1, ENSG00000279446, UXS1, AC067817.2, EPC2, AP000781.1, EPB41L4A-DT, ARFGAP3, AC211476.2, AC015712.7, DNAJC25-GNG10, IGHV3-38, AKR7A2, CDCP2, ALOX12B,
PTPRM, TYW5, LIAT1, PROX1, MRPL30, GLT8D1, SUGT1P4-STRA6LP, ENSG00000224358, ZFYVE27, RBBP5, AC011445.1, HLA-H, TXNDC15, ATF5, NDUFB2P1, CST7, SLC16A14, LOC101926956, LTC4S, PABPC4, C16orf95, RN7SL698P, SPAG1, POMT1, AC098859.2,
ELOA, ENSG00000280032, RNU6-112P, CABYR, CHML, NUS1, NCAPG2, LOC105371022, AP003419.3, ENSG00000270099, ZNF572, EDNRA, ASRGL1, SAP18P1, ENSG00000251111, ENSG00000248511, ENSG00000276828, NAPA, GPD2, ENSG00000230500, SUCLG1, FHIP2A, RNVU1-21, ELF3, USP16,
MBTPS1, HPF1, SMPD3, SLC2A13, ENSG00000228953, SLC36A1, SUGCT, WNK2, DIAPH1, MGST2, S100A12, RYK, ENSG00000112541, ENSG00000266969, CTSH, SAXO2, PYROXD2, GUSBP5, PPFIBP2, MNS1, RPIA, SLC18B1, RPL26, ENSG00000177822, MROH7,
DNAJC13, NUBP2, QSOX2, COL1A1, SCYL3, LOC124904332, ENSG00000228432, CFAP43, CSE1L, LILRB1, WDR91, LINC00861, CHP1, DCTN6-DT, ACP7, MYL4, HSPA1A, ZNF502, SGPL1, MSL3, ENSG00000232518, AHCY, FAR1, CHRNA1, MTERF1,
TMBIM1, TYSND1, PPP2R3B, AC104662.2, ZNF800, TENT4A, SCAMP1-AS1, BRK1, SYCE2, UBALD1, TP53AIP1, LARGE1, ZNF181, AC125494.1, AC027031.2, HNRNPH1, ARNT, SYNRG, ENSG00000240429, PLEKHB1, TANK, Z98200.1, NTS, UBA7, SLC25A37,
NAP1L1, ENSG00000272663, ENSG00000258285, ZFP90, NAA60, FGL2, ENSG00000277324, TATDN2, RBMS2, MAP1S, BRD1, AL365295.1, HINT3, CAMP, BBX, ZNF419, LMO7-AS1, ENSG00000256379, ENSG00000240704, SPTSSB, MAGOH-DT, SPX, ENSG00000249898, NOL9, AL450344.3,
CTDSP1, CFI, RSAD1, RWDD2B, AL355482.1, ZNF793-AS1, ENSG00000244036, SRP9, NUDT21, SLC44A1, RFX2, XPOTP1, ENSG00000275693, LOC102723566, MLEC, TRMO, TRAPPC2, PABPN1, MTFR1, ATG4B, AC087284.1, ENSG00000236907, CNST, ENSG00000231566, NOS2,
ENSG00000225808, BKGD, TMEM167A, TRMT61B, IGF2BP3, KCTD15, ENSG00000261727, CDK5, ENSG00000280397, LINC00028, CARD10, CWF19L1, GOLT1B, AC106739.1, SCARF2, COPS3, RNU6-470P, SDAD1, SERTAD3-AS1, SUOX, ATRN, TAF9BP2, MTF2, FIZ1, PLD1,
ENSG00000279479, RASAL2, CIMAP1C, GDNF, ACAP2, POM121L2, P2RX7, MOK, MIR3189, FHAD1, ENSG00000258359, PTPRU, GGH, COG4, RNU6-429P, LRRC56, HECW2-AS1, ZNF768, ODAD3, ENSG00000225422, ZCWPW1, TSACC, MTCO1P12, FAM86B3P, PIPOX,
AGBL4, LOC105372187, DNAJC3, AP000911.1, ACSM6, CFAP418-AS1, XKR4-AS1, ENSG00000227245, ENSG00000279901, AC011257.1, COQ8A, PRPF38A, AC017104.3, ENSG00000276116, KRT8P43, FGF10-AS1, REEP2, ACSL6, GPR101, TRMT1, CC2D2A, CDC42SE2, CZIB, ENSG00000260281, PRR19,
HNRNPA2B1, UFD1-AS1, SLC3A2, EI24, TOX4, SELENOS, LCDR, IGLV1-44, IL19, GFRA2, TRAPPC4, FOSL2, DAAM1, OCIAD1, CDIPT, VPS41, APOL4, AC110792.3, DNAI3, PILRB, AC012150.1, RNU6-31P, AC027031.1, GNL1, ZGRF1,
STAG3L5P, H3C6, ENSG00000264860, ZC2HC1C, BICDL1, GTF2E2, AC126773.6, EPCIP-AS1, AC090115.1, BLOC1S6, TCHP, DNAJB13, MIR641, LINC01982, ENSG00000260249, MAGI2, LOC101927413, AC005154.4, SUPV3L1, KIAA1328, FFAR3, CHMP1A, OXNAD1, RNA5SP158, BPIFA1,
SND1, PSMB5, ZNF182, GRIA1, NRAS, CDC42EP2, LSM6, SLC22A5, ENSG00000265690, STAT4, MRPL10, ANO8, CCDC12, FER, EGLN2, SP1, TINAGL1, MTERF2, ENSG00000267592, OBSCN, ROR2, IL15RA, ENSG00000250061, GLRX, KLHDC4,
UNC119, AQP6, ENSG00000238058, AC107396.1, REXO2, ENSG00000272980, UICLM, MS4A10, SBDS, SCARNA16, RNU6-1201P, CHCHD3, CERS1, ENSG00000271598, ARAP1, RNF141, SP5, ZMPSTE24, DNAL4, SLC9A1, ENSG00000267059, SAMD3, AP003419.2, MATN1, AL133410.1,
MIR4326, MRPL13, LOC105369167, SNHG25, ENSG00000254569, LOC105373757, SEMA6D, ENSG00000272442, ENSG00000260148, WLS, PNMA8C, CPA6, AC084876.1, VAMP8, BAZ1A, OIP5, OSGEP, LINC02798, ATP5MJ, BLTP2, SRSF5, UPP2, TUT1, FZD4, AC007663.4,
GM2A, THG1L, AFAP1L2, OTUD7B, MIR3678, AC008115.1, KCNJ15, PBLD, PRICKLE2, NOLC1, UBE3D, ZFX, ADAMTS17, RNU6-1205P, VIPR1, LRRK1, CCL3L3, AC098868.1, MIR3177, NHSL1, SMIM14-DT, RFK, SPOCD1, ANKRD26, BBS4,
CIROP, ENSG00000245059, AL590822.1, ENSG00000277524, DUX4L32, CDK9, CATSPERG, ZNF691, DRC9, RO60, ENSG00000269921, MIR30D, SLC46A1, ARRB1, NCOA7, AC002091.1, ENSG00000271443, MAP2, KCNAB2, PAIP1, ENSG00000258186, DPM3, CYP1B1, MITD1, ARHGEF1,
MIR3945, CCNT2, PAXBP1, C3orf80, ZNF662, MICOS10-DT, ENSG00000236807, LY6G5B, IGLV1-36, CALR3, ENSG00000258384, IFITM2, ACOT2, SLC10A7, ENSG00000255268, HDDC2, NR2F1-AS1, ZNF573, ENSG00000270761, ASCC2, BX322234.2, SPPL2B, LINC02930, RAP2A, ENSG00000182621,
ENSG00000239445, RPL37P9, SRP54, ENSG00000271888, PPP1R8, MAP2K5, ENSG00000234274, ENSG00000179082, ENSG00000283224, ADK, IFT52, NCKIPSD, PRKCH, TEX38, ENSG00000272139, BIRC2, AL392172.1, SFRP4, ENSG00000213904, FGF17, RNASE3, CCNP, RANBP2, DLD, LETMD1,
AASDHPPT, PCDHGC3, FBXO6, COA4, CFAP61, EBAG9P1, CNNM4, MIR139, PRODHLP, AC018730.1, TM7SF2, ENSG00000271086, PGBD5, KLHL6, AC074286.1, TOR1AIP2, PTP4A1, COXFA4, LYNX1, BAG6, KLF5, ENSG00000200741, ENSG00000237074, SVIL-AS1, TOM1,
CDH8, EHMT1, FAM91A1, RPS26, TBC1D23, AC113355.1, ZBED8, TCTN1, PARS2, ENSG00000177337, NT5M, FAR2-AS1, RN7SL40P, RNA5SP112, RSPRY1, MCTS1, ENSG00000230832, GPER1, AC022966.1, AGTPBP1, SGF29, CSNK1D, TAF2, MRPS18A, SMIM43,
ME3, PSRC1, PHACTR4, HMOX1, SLC22A11, NANP, P3H4, MATN3, TLN1, FBXO43, FAM217B, STRADA, ST3GAL5, NLRP2, LOC124906195, KIF11, ENSG00000233717, MIR3142HG, SNX9, ATP6V1G2-DDX39B, FAM86GP, MIR6089, SNORA50A, ADAT1, SLC27A5,
DDX23, PPP2R3A, RFT1, MZF1, IQCH-AS1, CNOT11, RNU6-875P, ENSG00000220666, ENSG00000271335, EML3, TFB2M, ENSG00000227925, SLC26A6, ATF7IP2, RN7SL612P, ITGAE, HLA-DMA, AC009133.3, CCR1, RALB, LOC124900887, LINC02112, ZFP62, RN7SKP91, FMN1,
KAT7, FYB1, PLEKHG5, ZNF547, AC090630.1, DYDC2, RPP25L, ENSG00000282278, UNC13C, TMPRSS11F, ENSG00000275646, FLJ38576, RNF216, ENSG00000225978, LOC105371083, ENSG00000274934, STK39, ATAD2, PITPNA-AS1, B4GALT4, GRID2, TSTD3, RN7SL644P, MRPS33, ENSG00000246596,
TTC21A, ENSG00000235115, LINC01121, SEC24C, MOCS1, RUNDC3B, PGM2, PCYOX1, MYO3B, EXOC5, DCXR-DT, FMNL3, ADNP, TDRKH-AS1, QTGAL, IDH2, ZFHX3-AS1, BIRC6, NT5E, DDX11-AS1, ENSG00000223968, TBPL1, LOC105369306, DOK3, SCGN,
MED27, COMMD3, FSD2, RASAL2-AS1, SMIM20, ARMC2, RN7SKP46, BX284668.6, ENSG00000253720, MARCO, RASL11A, HEATR5A, DGCR2, MEPCE, APOOL, EGOT, WDR48, LINC01206, IL6R, USP46-DT, FERMT2, SRSF9, RPS15AP1, ZWINT, ENSG00000215838,
ENSG00000272662, NCOA3, AC087623.2, ASAP3, R3HDM1, SNX15, GCAWKR, OR10H2, AC084871.1, EML1, OTULINL, INO80, EBF4, DYNC1H1, MIR1538, AKNA, BTBD7, IMMP2L, IST1, ZNF653, ENSG00000260851, HIP1R, DYRK1A, ENSG00000215105, TBX10,
MCM8, DGUOK, MAMDC4, ENSG00000186301, FAM151B-DT, AC092944.1, MON2, ARHGEF19, FEM1C, CTNNA2, ENSG00000231082, MYO9A, EPS8L1, SNORA6, DNAJB2, TRPV4, ENSG00000254687, ZNF282, ENSG00000258256, RPS2P52, ENSG00000283515, AKAP9, VLDLR-AS1, SLC39A13, ECPAS,
AC067750.1, ZNF326, DISC1, MAP6, KCNQ4, AAGAB, DGKG, IPO5, PRPSAP2, MTUS1, LNX1, LINC00602, NGFR, TERF2, TFAP4, TFDP1, AL451069.2, KITLG, SMPD4, ADIPOR2, MIB2, JKAMP, ENSG00000225850, ARHGEF37, KDM5B,
UBE2D3, CSP2, LITAF, LINC01587, MITF, TRIML1, ENSG00000235888, ADAMTS12, ENSG00000234267, SEPTIN7P12, AC011500.3, AC087235.2, ZNF583, AC091564.2, PPP1CC, CSMD2, CLDN1, HAS3, VIPR2, BRD9P2, AC008147.2, SYCP2, ENG, DENND2D, AL160291.1,
FRS2, DGKD, RTN4, MED14, PCBD2, ENSG00000257545, ENSG00000225192, ZNF713, AC008875.1, OSER1, PELO, CNOT2, ACTA2, MYLK3, YIPF2, THRA, ZBED1, FCHSD2, DCAF11, LINC01591, PDE2A-AS1, MGLL, MTPN, LINC01503, SNTG1,
CSGALNACT2-DT, SRP72, STAT6, ARRDC3, SMARCD3, MT-TE, FAAP100, CXCL16, TRIM44, ZKSCAN8, ZMYND8, SRD5A3, LINC01215, WDR3, MRPL34, ZNF227, PDCD2L, CILP, TAF8, PNKD, AP1S3, CIAO2A, POP7, RNA5SP21, MT-TT,
PELP1-DT, ARB2A, FKBP3, MTNAP1, SYBU, SLC11A2, TSN, LIMD2, AC110285.5, VPS72, RNU6ATAC18P, AC011374.1, S100A5, ENSG00000255568, SGO2, LINC01779, ENSG00000275406, COL6A1, ENSG00000255200, MID2, SIRT5, SPIDR, TMCC1-DT, GZF1, PSMD14-DT,
ITGB1BP2, IL12B, TOP3B, GLUD1, COMMD4, BDP1, ATP2C1, LOC101929270, CELF2, PML, FUZ, RAPGEF4, SMIM35, DPAGT1, ATP5PF, WDR31, TMEM43, DEPDC7, ENSG00000263781, FTH1P25, PGF, PLAGL1, AC008494.3, FLJ46284, KCNC1,
CYP51A1-AS1, RNF34, RAC3, POLR3D, ENSG00000227110, CYB5A, EPS15, HOXA10, MIR6853, TMX3, SLC13A4, ENSG00000270775, MBTPS2, SYT8, ATP9B, SNX14, SLC24A5, MADD-AS1, GARS1, MIR4706, ACP2, UBXN4, TEX261, HNRNPA3, PGAP2,
LAMTOR5, TTLL3, TMEM255B, POLA1, CCDC134, CEPT1, ANKRD13D, KHDC4, ZNF331, ENSG00000253549, RNA5SP44, AC073316.1, ZNF251, RPS20P29, CHSY1, FAM50A, VAV3-AS1, RFC4, SNORD38A, MINDY2, JPH1, FAM120B, AL133551.1, ATG10, CRACDL,
DNAJA4-DT, ENSG00000228398, ETNK2, RSL1D1, AC011731.1, AL136361.1, TBX3, BTF3, AC133552.5, DLL4, ENSG00000225138, TIMELESS, MLF1-DT, BTBD9, ENSG00000253225, NAA40, ENSG00000225839, RPP30, LILRA2, SUPT3H, SMG9, NDUFB7, DCPH1, NSD3, LINC01607,
IDI2-AS1, SLC43A1, CRTAC1, TRPC4AP, ENSG00000259712, HTR7, RN7SL275P, SEPTIN2, TRADD, IL1RAP, GLUD1P2, ZNF629, LINC02611, ENSG00000283156, ENSG00000267396, LOC105372295, PALS2, BANP, SLC2A9, AC009950.1, COLEC11, RN7SL214P, AC096711.2, CDKN1A, FBXO2,
ENSG00000280890, MICU1, SH2D4A, ENSG00000270811, PRXL2C, PARP1, ACOT7, ADAM28, MIR4258, PRIM2, MATR3, RPL30P3, RPS3AP24, RNASEL, ANKRD36C, LOC115308161, LZTFL1, TUBGCP4, KRABD4, CDK5R1, CHST3, SPRYD4, TSPAN14, DNAJC21, AVIL,
AREL1, KAT2A, COL8A1, MYO5A, LINC00680, TMEM259, ENSG00000266149, DCAF6, DLEC1, CRHR1, POLL, RNA5SP452, SNORA80B, SEC14L1, LACTB2-AS1, WASF3, GNPAT, LINC02614, LY6S-AS1, MIR4477B, PTBP3, AC067852.3, CAPN8, CEP250, BANK1,
ACE, KRT18P29, EDRF1, NCOA2, MLLT1, TUBA8, CFAP276, RTL10, MRPL45, CCDC97, TMEM230, SNORA13, MED28P2, MIR345, RUBCN, FMO5, AC098820.3, TRIOBP, RRAGA, ZAR1L, AZGP1, RN7SL614P, MTG2, TMEM222, FSAF1,
ZC3H18, MIR5583-1, DSG3, SUMO3, GPR35, GUCY1A1, ENSG00000248635, RMDN1, VAT1, MRPL11, PI16, FLVCR1, HLA-A, ENSG00000283249, ITGA3, CCNB1IP1, ENSG00000214281, P2RX5-TAX1BP3, POMZP3, SERGEF, ENSG00000237193, ELMOD3, RN7SL244P, B4GALNT1, ADGRB3,
ENSG00000257169, SEPTIN9, ZNF821, OR4K3, AC099063.1, BCL2L12, CDKN3, G3BP2, PKN3, POLQ, KCNB1, ABHD6, CDC25C, MAPK1, RETSAT, SLC2A10, IFT70B, EPHA1, ANKRD26P3, ENSG00000258999, ZNF605, PIK3CA, ENSG00000182057, ZNRF3, POLE,
BICDL2, CAPN12, PROK1, SPATA41, GPR18, AC004830.2, DDX59, ZHX1, CASP8AP2, FMC1, EP300, USP27X-DT, MLST8, SPIRE2, AC127496.5, AC004466.3, VPS33B, KLHL14, ENSG00000237092, ENSG00000272822, CASKIN2, NEK4, BTG1, MISP3, RPS6KA5,
TSR3, KCNC4-DT, OSGIN1, ENSG00000274874, SLC38A1, SOD2, TNFRSF14, SKP1, SYN3, FOXA1, AARS2, CCDC159, ADGRE2, TSEN15, PIGG, RN7SKP6, ENSG00000283228, SNORD35B, INCA1, EPHA5-AS1, CHUK, AC087664.1, LOC102723323, KCNS3, ENSG00000279187,
LIPC, ITGAL, ADAD2, LZTS3, AC021016.3, CNPPD1, ARL4A, TSEN54, MERTK, AC007493.2, SUMO2, TSPYL1, LYSMD1, PALD1, TMSB10, AL445248.1, AP5Z1, TMEM115, HPS4, BIVM, ANKDD1A, AC013480.1, MESD, HYDIN, WARS2,
AKR1B1, AOC3, IDI1, RPS2P15, DRC4, LINC00499, SPTB, AC068389.1, MDP1, ENSG00000233720, AC136475.5, TMEM82, HFM1, AAAS, ENSG00000213560, FAM114A2, C22orf46P, STK11IP, SLC38A9, AL035045.1, AL162258.2, PAH, KTI12, DISP2, ENSG00000250244,
UBE4A, ENSG00000258957, KY, PAX8-AS1, NKPD1, PRAC1, ENSG00000259657, SEPTIN7P9, ENSG00000230124, ZBTB6, HNRNPDL, FOXA3, ENSG00000240489, AP002336.1, TAF5, ENSG00000213438, RNF144B, SLC9A3-OT1, LRP6, TMEM243, CTPS1, LOC101927609, MEAK7, MCM3AP, OTUD5,
ISM1, SLC14A2, ENSG00000224968, MEF2C, AC021534.1, TRGJP2, ENSG00000249669, AKIRIN2, FZD8, IL12RB2, MRO, CILP2, LRAT, CCNI, AC010325.2, PPP1R11, SYNM, PJA2, UBAC2, MEF2C-AS1, NTAQ1, MAPT, RGCC, NOVA1-DT, AC118553.1,
BAZ2B, LPAR6, GLOD4, STIMATE, CBFA2T2, IER3IP1, WNT11, NNT, SLC25A6P3, CYLD, AC242426.2, ENSG00000270024, ANKHD1, RAD17, PKN1, AC092720.1, ENSG00000253633, ENSG00000275515, GRIN3B, MSC-AS1, UBA3, ENSG00000237212, EDNRB, SMIM15, CZIB-DT,
KLHL21, PPP1R12A-AS1, AL157871.5, HYI, ENSG00000258881, MRPS24, ENSG00000120341, DMAC2L, LAMB3, WWC2, TARDBP, AC007663.3, ENSG00000233766, LHX3, FBXL19, RFX2-AS1, FDFT1, INHBA, CEP135, NFU1, HEMK1, RCAN2, PPP1R1B, RNASE2, HLTF-AS1
